# mitochondrial mRNA polyadenylation

Organism: Canis lupus familiaris
Source: Gene Ontology annotations
Aspect: biological process
Evidence codes: IEA electronic annotation

The enzymatic addition of a sequence of 40-60 adenylyl residues at the 3' end of a eukaryotic mitochondrial mRNA primary transcript. Mitochondria contain both stabilizing and destabilizing poly(A) tails.

Genes annotated directly (3):
- LRPPRC (leucine rich pentatricopeptide repeat containing): involved in, IEA
- MTPAP (mitochondrial poly(A) polymerase): involved in, IEA
- PNPT1 (polyribonucleotide nucleotidyltransferase 1): involved in, IEA

Identifier: GO:0097222
Parent terms: is a mitochondrial RNA processing
